Gene set: HS940T
Species: Homo sapiens
Database: Harmonizome dataset CCLE Cell Line Gene Expression Profiles
Description: disease: malignant melanoma (Cell Line Ontology, CLO_0004245)
Set type: cell line
Association: gene-cell line associations by differential expression of gene across cell lines
Measurement: gene expression by microarray

High expression (265):
ACAN LMOD1 GPR21 PDGFRB CDH13 ITGB1BP2 CALHM5 FZD4 MYH11 CARMN NGF SLC12A4 SPOCD1 KCTD20 LRRC32 STX12 NRXN3 TNS1 HSPB2 IRAG1 PDLIM3 BMP1 RGS7BP EHD3 C3orf70
TRPC4 FBLIM1 YWHAH-AS1 P2RY4 LOC100505718 TRPC6 AK5 LIMS2 KCTD10 CCNYL1 TOM1 NID2 INHBA SULT1E1 SLC24A3 FOXS1 FAM228A FGF1 CNN1 CHSY3 PLXND1 ARHGAP24 COL4A1 AVEN PLXDC1
PEAR1 C1orf198 LAMB2 COL5A3 ADAMTS2 KRTAP4-11 VCL PEAK1 FNIP2 ARHGEF17 TP53I11 ACTA2 RHOJ COL15A1 PLPPR4 CORIN SEL1L2 WNT2 CCDC81 FCN2 WWP2 PLA2G5 FXYD1 ITGA8 SYNPO2
ITGA7 ADH1B CNNM2 PODN ILK OPCML NEXN PDLIM5 MYOCD IBSP B3GALT2 RBMY2FP COX7A1 BGN LYVE1 FN1 COXFA4L2 SLIT3 ZNF469 PKD2 DMPK KCNS2 EFEMP2 ATP10D ADGRF5
ENG PPP1R14A ANKRD37 COL6A2 UACA LASP1 DOCK7 CCIN MYL9 SLC39A13 COL4A2 MYOZ2 PLPP1 POSTN TAGLN NTN4 NDEL1 INPP5A PRKG1 FLT1 KRTAP1-5 CD248 ERCC6 CYB5R3 PGBD3
CALHM2 FHIP2B FGD4 ZSWIM8 MEDAG TIMP1 MARVELD1 FOXC2 VSIR GGT5 SYDE1 ITIH3 SAMD14 BST1 PIWIL2 MSRB3 CXCL12 OLFML2B EHD2 CERCAM AZGP1P1 MOCS1 SIDT2 TMEM47 PHETA2
HSPB7 ARHGAP31 CMKLR2 GZMK KLF2 CLEC3B SYNE1 HSPG2 COL5A1 INKA2 ARSK EVI5 IGIP ACTC1 LACC1 OXTR VASN CD36 HHIP FERMT2 ADAMTS1 PRRT1 CFAP46 TMEM200A IFFO1
AEBP1 ANO10 FAP CTIF TEAD3 MMP19 INMT SLC6A1 CALD1 PAPPA LOXL2 FBLN2 TPM2 ARSB FAM43A ITGA5 ANKRD1 PLAC9 LOX TCEAL3 TNFRSF11B LOC100506725 LRRC2 ADAM12 C11orf96
MAP1A RNF180 COL1A1 MAN2A1 LOC1720 STC2 RAB23 ABHD4 EMCN CCDC3 STAT1 CRYAB COL6A6 RUSC2 PTGIR LRP1 PARVA GJA4 PXDC1 SBSPON ITGA11 WDR1 LOC728392 SCUBE3 WNT8A
RFPL1 FRY CACNB4 ARSJ PLXNA3 CDH11 PRR16 DAAM2 SCN9A ELN CD59 SNX33 DORIP1 ISLR NOTCH3 GARIN1B DDAH1 PPP2R5B TANGO6 SYNPO2L TECPR2 PLCL1 EFHD1 PDE3A PTGDR
DMD TRAV39 FOXE1 ADGRD1 GJD3 TMEM127 GPR176 SERF2 C11orf24 SLC12A6 THBS2 FREM3 PALLD ARMC9 TAFA1

Low expression (217):
LOC440117, STAP1, KCNN3, DTNB, ZDHHC8BP, IGHV1-46, CLEC12A, LOC729164, NEUROG3, RAB37, RPS6KA5, HCG9, H2BC13, TMTC4, LOC441601, SIAH3, SVOPL, ELAVL4, LOC100506473, ATP23, RAX, C2orf72, PRTN3, IGSF5, DSPP,
SKP2, HMGB3P1, HSF5, TAF1A, DNAJB7, DSCR4, TAS2R4, LOC100505912, REL, SPRR2C, ANKFN1, KCNC1, SLC19A4P, KLRB1, ARF2P, ZDHHC22, CCDC171, PEBP4, PTGES3, LRRC45, CDX2, DAO, CHAD, VIL1, CLDN6,
CRMP1, CWC22, H3-4, CDC7, TMEM14B, CTNNA2, RPS6KA1, ZNF391, RAD51B, PCP4L1, NLRP5, NET1, H3C11, COA6, CARNMT1, NR1H4, GLP2R, RPA3, LOC285000, EPB41, NKX6-1, SET, LOC100506388, BTNL8, NEMP1,
ARTN, SPMIP6, GLE1, SSX2IP, C2orf15, LOC100506827, LBR, CD37, ARRB2, OPN5, GUCA1C, LIN9, USH2A, EEPD1, MIXL1, ATL2, ATP1A3, UNG, CBX3, LRGUK, FAM110A, RPIA, USP26, OPRK1, SRSF9,
ERI2, BCL2L11, IRAG1-AS1, H2AC17, L2HGDH, SRSF1, ZNF296, NT5M, COQ8A, TRIM17, MND1, PTH2R, INHA, H3C8, DGKD, TAS2R3, MCM9, CA7, DIP2C-AS1, LIME1, DUSP9, TMPO, ZNF749, MRPS9, ILF3,
XTBD1, ARMH1, PCDHB8, MIR7-3HG, ACTR5, DDX11, DNAH2, PLS1, FANCL, IL10RA, IL5, LOC401324, CIAO2A, HMGB2, EXOSC2, SGO1, KLHL8, ADM5, RIBC1, PDCD2L, TMX1, EZH2, PPAT, MGC15705, HESX1,
DDX18, RAD54B, ATAD5, NUP50, PDIK1L, PPP4R3A, TMPRSS11B, LOC100506286, RHPN1, CPSF6, H4C7, SNRNP200, ZNF208, PARP1, PHF6, DEPDC1B, SLC43A2, INIP, SLC39A8, ALPG, LYPD5, TLCD3B, RPL35A, RHNO1, MKS1,
PPM1G, TAF4, KRT25, PCF11, LOC143188, RUVBL1, LCE2B, NACA2, LIG1, TTLL13, TMEM182, ORC2, MED30, ARL6IP6, H3C3, POLR1F, RBL1, USP37, CCL16, STRBP, ANKRD45, ISOC1, SP3, XRCC3, MIS18A,
NEK4, DSN1, SPEF1, NDC1, TMEM209, HOATZ, FBXO16, CACNA1D, PDE7A, ZNF138, TXLNG, NHERF1, FBXO45, CHERP, RMND5A, CDCA4, ALG10B
